ARNT (aryl hydrocarbon receptor nuclear translocator)
Homo sapiens, ChEA3 tissue library, skin

Content: genes co-expressed with the factor in samples of this tissue

Co-expressed genes (300):
SMIM14, KMT2E, PCMTD1, SH3BP2, BCL11A, RCOR3, ZC2HC1A, ZNF677, SRRM1, LAPTM4A, TFAP2C, CD1A, UBE4B, PDCD4, CA13, SIAH1, RAB3D, LRIG2, SMARCA2, CD1E, PREPL, CLEC2A, ZNF273, SLC22A3, GABPB2,
RAB6A, RAB1A, CLCN3, GAN, FAM153B, TRA2A, AC005251.3, C11orf71, HIPK1, AXIN2, NFIA, MKRN1, AC025335.1, AFF1, MAF, GABARAPL2, PPP6C, L3MBTL4, ZBTB18, BCL11B, P2RY14, REST, PEX11B, CHPT1, GLDN,
MEAF6, SASH1, ETFBKMT, MAP4K5, TNFRSF19, ANKRD46, RABL2A, MAT2B, PPP1R2, MYB, R3HDM2, YPEL2, BICRAL, MANSC1, HECA, FAM153A, GLCCI1, SLC15A1, ZFAND6, FAM135A, CD9, FBXW7, CPEB2, CLDN8, RAB14,
NPY1R, ZBTB43, UVSSA, MYLK4, YTHDC1, FBXO3, TPRG1, PANK1, CH507-9B2.9, NEBL, OTUD7A, RORA, SLC22A5, PSMD5, OTUD1, GJA1, OARD1, CCL14, PLAGL1, CDC37L1, ID4, LDLRAD3, LSM14A, ARHGAP12, CNTD1,
HAL, ENDOU, POLR2M, CLPX, UBE2B, GAL3ST4, TNFRSF13C, ZC3H11A, AC002310.17, CPEB3, GCH1, CCL15-CCL14, HYCC2, RP1-278E11.3, DLG2, TGFBR3, NFIB, ZNF548, AADACL2, TULP4, SH3D19, SPAG16, KLF8, LEPR, EBF1,
PLEKHA1, SNIP1, ZFP14, BRWD3, APCDD1, CILK1, RP11-569G9.7, IQANK1, CTD-2290C23.1, BPIFC, USP32P1, RAB40B, ACADL, GLB1L3, BTC, ARPIN, TET3, CCDC152, P2RY1, CDC42SE2, RFFL, SPRY1, AFTPH, RAB2B, CLINT1,
CARD8, EGLN1, ATAD2B, GTF2IP1, CNTNAP3B, SMPDL3A, TMEM106B, NPTN, YTHDF1, TANC1, TAF1, USP6, RALA, ZNF224, ANGPTL5, RETREG1, RPL23, TRAPPC6B, EVI5, GIPC2, RP11-504P24.3, RALYL, N4BP2L1, SLC71A3P, PPP3CB,
FAM221A, FAM204A, TMEM65, VPS36, NDUFA5, PCF11, LMBRD1, KLRF2, RNF149, GAS1, RUNDC3B, CTD-2287O16.1, OMD, RERGL, DLG5, BCL6, SSPN, XK, GLTP, MMD, HOOK3, PRDM1, CLDND1, SRGAP2C, FOXQ1,
MDFIC, NCOA3, YTHDC2, GSTA4, TRIT1, LRRC1, GATM, EIF4E3, MTHFD2L, SHTN1, RP11-493E3.1, MAP3K1, PPM1B, SLC9C1, SHOC2, PCDHB4, ZNG1F, FAM13C, NPM1P41, PPARGC1A, ABI1, PPP4R3A, ALG13, RP11-35D5.4, ANKRD42,
NHSL1, EAF1, PHF10, ARHGEF35, NAB1, SCD5, MTND5P26, BMP7, ETV3, KLF11, KRT77, PCMTD2, EIF4E, STXBP3, TMEM168, SLC19A2, ZC3H6, HP1BP3, AC005351.1, PELI2, MBTD1, PRRC1, MPP7, NAP1L2, SLC44A1,
OBI1, TMPRSS11GP, KIF21A, HNRNPH1, EPS15, SLC28A3, SLC25A30, MTMR11, RAB21, KIF13A, MRTFB, ZNF550, ELMOD1, KMO, STK24, JMY, YTHDF2, RP11-452N17.1, RAI2, PTGDR, PLA2G4D, CTNNBIP1, CIR1P3, SCAI, MBNL2,
CNOT2, ADH4, MTATP6P26, CLEC5A, LY75, ANKRD62P1, IRF2BP2, ABO, CHRFAM7A, SLC16A10, SULT1E1, SLC49A4, INSYN2A, MTND2P28, NCOA2, PRKAA1, RTN1, EPPK1, TUSC1, CLK4, PHYHIPL, IL33, H3-3A, RMND5A, TCF4
